Organism: Homo sapiens
Source: Human Phenotype Ontology gene annotations

Genes with this phenotype in their diseases (13):
- SKIC3 (SKI3 subunit of superkiller complex): Trichohepatoenteric syndrome (ORPHA:84064, very frequent); trichohepatoenteric syndrome 1 (OMIM:222470, 12/12)
- ITGB4 (integrin subunit beta 4): junctional epidermolysis bullosa with pyloric atresia (OMIM:226730)
- NEUROG3 (neurogenin 3): congenital malabsorptive diarrhea 4 (OMIM:610370, 2/3)
- SMARCD2 (SWI/SNF related BAF chromatin remodeling complex subunit D2): specific granule deficiency 2 (OMIM:617475, 4/4)
- RAG2 (recombination activating 2): Omenn syndrome (OMIM:603554, 1/1)
- DCLRE1C (DNA cross-link repair 1C): Omenn syndrome (OMIM:603554, 1/1); T-B-NK+ severe combined immunodeficiency due to DCLRE1C deficiency (ORPHA:275, occasional)
- SYK (spleen associated tyrosine kinase): immunodeficiency 82 with systemic inflammation (OMIM:619381, 1/6)
- PLEC (plectin): junctional epidermolysis bullosa with pyloric atresia (OMIM:226730)
- EPCAM (epithelial cell adhesion molecule): congenital diarrhea 5 with tufting enteropathy (OMIM:613217, 5/5)
- RAG1 (recombination activating 1): Omenn syndrome (OMIM:603554, 1/1)
- SKIC2 (SKI2 subunit of superkiller complex): Trichohepatoenteric syndrome (ORPHA:84064, very frequent)
- C5 (complement C5): complement component 5 deficiency (OMIM:609536)
- ITGA6 (integrin subunit alpha 6): junctional epidermolysis bullosa with pyloric atresia (OMIM:226730)

Phenotype: Intractable diarrhea
Identifier: HP:0002041
Synonyms: Intractable diarrhoea
Parent terms: is a Diarrhea
